Transcription factor: GRHL3 (grainyhead like transcription factor 3) (part 2 of 3)
Species: Homo sapiens
Database: TFLink, small- and large-scale evidence

Targets, continued:
CASR, SLC9A5, P3H3, SAR1B, CFAP96, GALNTL6, MOB1B, CDKN2AIP, CR2, LRRFIP1, NIT1, CYB5R3, MYL12B, CRYZL1, VWCE, PCGF5, RNF14, ADGRF4, VSIG8, MRPL57, AFAP1L2, SETD9, ZFX, METTL21A, HOXA5,
MAP2K3, MED13L, PARD6G, RDH13, SLC45A2, HSD17B12, WDR86, SYT1, PDIA2, MRPL15, CCDC170, TSPOAP1, SCN11A, CAB39L, PKMYT1, ADCY3, SMNDC1, CLCNKA, PRPSAP2, KLF13, NPIPB2, SKAP1, PPT2, NAA60, PLBD2,
RORA, ATRNL1, WNT2B, RSPH10B2, CRAMP1, ZHX1, KCNC4, ARL2, ACADL, TTLL9, RCN3, WDR1, GSAP, VTCN1, CAMK1D, SLC75A1, TMEM200B, FAM187A, RACK1, SPPL2B, LTBP3, KRTAP10-6, NIBAN3, LAMC1, HACL1,
SST, ELAC1, NETO2, CTNNA1, CEP250, UTP18, TCAP, CTSO, DEFA4, POM121C, ZBTB1, POLR3A, S100A11, RNF126, RPL10, PAQR3, CD55, SERPINB5, PRPF8, PARP1, RIOX2, VCPKMT, DHX15, TLE1, PIERCE2,
TICAM2, MGST1, MRS2, KMT2E, GMPPB, USP24, PPP6R2, STPG4, CACNA1H, GLI2, SENP8, PLEKHH3, PTPRCAP, SELENOI, GAD2, ING5, BICRAL, UNC80, HDAC4, PFKFB4, ZNF292, TMEM25, QARS1, DGKG, DYNC2H1,
ANGPTL4, SNRNP70, MEIKIN, CTSZ, PHC2, NCAM2, VRK2, PLK2, KCNJ5, COL4A3, HOXA4, WDR62, AATF, YTHDC1, ZNF606, WWC1, MAPK10, DYDC2, C8orf82, GADD45G, TBC1D10B, C1orf198, MRPL37, DDX39A, CPNE9,
TUSC3, KCNJ11, TNIP1, PSD3, FAM133A, SEMA6C, CUEDC1, INAVA, TMEM253, TACC3, PRPH, NOL8, LRRC75B, CPNE3, SLC19A1, LRRC27, TBC1D7, PCCB, THNSL2, DHRS2, PELI3, TMEM9B, SOX18, KANK2, TNS3,
ST14, NF1, GBX1, NFIX, SLC4A5, EIF3B, TBC1D16, PIAS4, DDX18, ADH1C, KCNA6, TAF4, SURF2, ACTG2, LYPD1, SHC2, KIRREL2, CDC37, LIMK1, GSTP1, RHOBTB2, RRBP1, CDCA8, REEP5, MACROD2,
AFAP1, INCENP, SLC43A2, ODF2, AVP, CHRDL1, H2BC21, PPP1R16B, MORF4L2, COQ7, TRAPPC1, FMN2, INF2, NOSIP, CHRNA6, CACNA2D4, ANXA4, FABP5, SUSD2, CBLN3, NEXN, SBSN, TGIF2, BEAN1, SCN2A,
NUDT4B, PPFIA1, APOBEC3D, OSBPL9, CCM2, ZNF483, MTERF3, SFSWAP, MSL3, RFX1, HMGB3, GTF2IRD2B, EEPD1, ATXN7L2, RNF182, STK35, KCNJ2, PGGHG, LRRC73, AKT1, ANKRD44, ARID3B, PCDH19, RAD23A, THSD7B,
TBKBP1, ZNF518A, PATL1, GCK, PACSIN2, LGALS3, ZNF664, CYBA, AGPS, FBXO6, MTLN, POLE4, COG7, UFL1, PTBP2, CDS1, BCL9L, TGFBI, LOXL1, IKZF4, GMIP, GRHL3, KIF12, WSB1, BCAS4,
CLEC1A, SOCS1, TRMU, ANKS6, ARHGAP29, BMI1, CGRRF1, TIMM50, ATP5F1A, GNG7, ZEB2, TSPAN12, MT1G, CIB1, MAP3K7CL, ARAP3, RHCE, TYW5, CATSPERD, PDE4D, FBXO27, OVOL1, MOGAT1, APLP2, UBL4A,
CLDN7, NTN5, IPO9, KHDRBS3, POLA2, CDH15, RWDD3, TMEM121, RPS27L, MSX1, TINAGL1, GTF3C1, XRCC3, SPPL2A, PRSS51, COL26A1, TM2D3, KLHL8, DRD2, SEMA3C, C11orf16, TNFRSF1B, ABR, ARVCF, PDCD6IP,
DGKH, RASGRF2, HHATL, OVOL2, GRPEL1, DNHD1, SIRAL2, RHEB, TBX20, ENTREP3, LHX1, ADAM32, DIP2B, FAM177A1, ATP5MJ, GOLM1, MMUT, FAM184A, CLTB, RFC4, LINS1, AKR1D1, SRPRB, GREM1, NAB2,
ABCC3, MYCBP, PPM1F, RPS15A, LRRC58, RADIL, WFS1, MAST4, DBNDD1, SART1, ACSL6, MCMDC2, CNOT12, ICE2, RASIP1, GALNT3, RAPGEFL1, SIGLEC15, ASB1, SLITRK2, ATG9A, GRID2, CHCHD4, CFAP206, MAP1A,
FHDC1, C1QBP, WDR24, PHOX2A, DUSP18, C9orf50, RHBDL1, DHRS1, CNOT6, NKAIN1, SMYD3, USP7, ACAA1, ZNF57, TTBK1, GNPDA2, SPRY4, CRX, PNKD, PAX1, TNPO1, HDAC5, ANKRD52, DUSP1, NUP37,
ZNF358, CEP135, KRABD1, C16orf86, ZNF609, PGAP3, LRRC24, NDRG3, ASCC3, APPL1, METTL15, MYF5, PROCA1, MEGF11, HSF2, TMPPE, ERI1, ENHO, RGS3, PDGFB, GRTP1, IRAG1, WDR82, RYR1, SNRPA1,
DERL3, CCDC186, SLCO2B1, ZNF140, VSTM2A, MRPL44, ANKDD1A, ARHGAP40, PIK3R1, DNMBP, RBM20, TTPAL, KLHL35, MUC6, VARS2, CSNK1D, MUC5B, YAP1, IFI30, PPAT, ZKSCAN7, KL, HCN1, FILIP1L, ATG9B,
FAM111A, B3GALT4, USP27X, TLNRD1, TMEM271, MAN1A1, CENPBD1P, HMOX2, SHMT1, GGACT, MCM8, GJE1, TMEM60, MED17, SBK1, RIMS3, RAB27A, GPRC5B, FAM182B, RBMS1, LLGL2, EARS2, AFG2B, CMTM4, SULT6B1,
RBCK1, NHLRC2, ACP4, TTC13, NLGN1, H2BC26, MAMSTR, UBR3, HAPLN2, ZNF428, CCDC85C, ITGB1BP1, KCNN4, STAC, BMPR1B, RPP38, RHPN2, IL15, KRT72, EFNA3, FAT1, EMX2, CRB2, FRA10AC1, SLC5A2,
FBLN5, NAALADL2, SPSB2, GPM6A, C9orf85, CYBC1, TFE3, MYO1C, TSPAN33, COMMD5, CDK12, EXD1, PRPF39, GPR17, CCDC97, CDH8, KLHL22, PDE3B, CPSF3, SLC45A4, RCCD1, APOB, CPT1C, CLASP2, PIGZ,
PKP2, INSR, ZNF717, ATP4B, USP42, AKIRIN2, IL17REL, POLR3G, KLRC4-KLRK1, EPS15L1, ANKS1A, PHF3, NR2E1, PPP2CB, DCAF4, P2RY2, HELZ, DBNDD2, MLX, MEGF8, CPLANE2, EBPL, GRIN3A, CIMIP6, ERN2,
TBXA2R, DNAJC5, SLC22A15, ABCG1, PPP1R13B, HNRNPUL1, GRIN1, SDC1, ZNF721, ELP5, ASPSCR1, SLC35E4, DNAAF9, TNK2, RBBP8, TMED1, TMEM61, NCF2, RHPN1, SEZ6, YWHAQ, SMAD6, TMEM184A, CBFA2T3, CPEB3,
DPYSL5, ELAC2, SPATA3, DOCK4, CA4, ZNF367, LHFPL3, ATP6V1G2, RNF7, SRRM3, ASAH1, HMCES, KLHDC4, STARD13, OTUB2, ZC3H7B, SCO1, YWHAZ, EFNA4, EIF4E2, METTL8, PEA15, TOR1AIP1, NSG1, URI1,
SON, CNTN2, SPRED1, MTFP1, VMA12, C6orf141, SLC23A1, CFAP298, TMEM41A, PCBP4, TRAP1, DCAF11, SLC22A4, GLT8D2, CYP27A1, CDH7, HEPH, EPS8L1, CDKN1A, AP5S1, OTULIN, KBTBD12, PARL, MYO15A, HAPLN1,
ULBP2, FITM2, YRDC, RBPJ, RBP5, RAX2, PER3, ZNRF2, PTPN18, PTH2R, KCTD5, KDELR1, ALS2CL, DENND2D, ACSL3, LYNX1, KRIT1, PLEKHN1, OOEP, SLC6A7, OSR2, TMEM79, IQANK1, ZFYVE19, STON2,
CYFIP1, GLT8D1, SRP9, RYK, CTTN, ANP32E, DHRS12, RHOG, CAVIN3, COG2, ENPP2, PIN1, PNPLA5, DCUN1D4, MESD, EFL1, LRPPRC, SERPINH1, PSD4, GCLM, LDLR, COA5, PUS3, DAPK1, TVP23B,
MYH14, CBX6, CFAP97D2, PIANP, ZNF516, ARPC5L, POFUT4, RPS3A, AKT1S1, KALRN, RHOBTB1, FUS, RNF168, PGAM5, TRIB2, CASKIN1, TMEM64, MKLN1, TMEM182, ELP2, SYCE1L, COL4A4, NKAIN3, ATG2A, AXIN2,
KRT10-AS1, PIGO, FGFR3, TBC1D8, PPP2R5B, ADAMTS18, TPST2, TMSB15A, LIPT2, VPS9D1, LYPD2, SSH1, KNTC1, NAE1, HMGCR, AGAP5, CYP2A7, FSIP2, CDT1, FBXO17, MTMR14, DERL1, RRAS2, ZNF148, CCNYL1,
SLC35G5, GARNL3, EIF2AK4, ADRA2B, TACR1, ERICH3, ZNF620, EXT2, ACTR10, MAPKBP1, ZNF419, NOCT, KIF26A, FAM91A1, KDM5B, FIG4, HADHA, C1QTNF5, SURF4, DACT1, CRACR2B, MRAP2, PLAA, UBR5, TMEM108,
HIPK2, CUL4A, SUPT7L, MEIOB, DPF1, HHEX, CT62, PRLHR, UNC13D, PKIA, CEP68, PLXNB1, SYK, SGTA, CFLAR, SLC35B3, PNMA8C, RHOB, CHAD, INTS3, PPP1R7, GSR, PLRG1, RMP64, RCN2,
XK, ARSA, EPPK1, FUOM, DOCK7, SMAD7, ANAPC5, DHCR7, SPIN1, PRR29, SLC22A11, ZNF555, RBFA, BCL2L11, MAF1, BHMT, RSPH14, BICDL2, STOX2, CRYL1, CEP15, C1QTNF9B, RANBP10, INTS5, TRPC4,
NHERF2, CCDC142, NODAL, BUB1, CWH43, NCOA3, KCNG1, SOX14, TUBD1, COX16, ADGRB2, KATNBL1, ZNF513, ARHGEF3, TTC8, ZP3, TMEM106B, ADAMTS9, THOC6, KLHL18, KAT8, DNAJC4, PRKCH, IFT80, KIRREL1,
SGPP2, NCKAP5, ZNF232, RAB11FIP3, FBXW2, PIGQ, SAMD8, CIBAR1, LACTB, BEND6, SEPTIN6, PCSK6, PRKCA, SLC35D3, CAPN5, PHETA2, ATG12, TRMT6, MAP7D2, PPP1R12A, ARRB1, PTPN23, DRC4, WIPF1, PAX5,
ASH2L, KNCN, ADAD2, PIGN, ZNF282, PCNX2, PSMF1, LAMTOR1, DNAJC17, COP1, QRFP, KRI1, INSL3, ALDH16A1, TBX6, TRIM17, COTL1, COA4, CADM1, MRGBP, SLC6A4, TNFSF13B, SH2D4A, C2orf92, NDUFAB1,
APPBP2, HAPSTR1, ADPGK, KRCC1, AGK, PTPN20, NNT, DNASE2, IRF2, SESN2, VSIG2, BECN2, FAM193A, VWA5B1, PANX2, ZBTB25, CDK5RAP3, ABLIM3, ARHGEF11, FBXL15, F5, VASN, COPG2, ATRN, RIMKLB,
DHX29, ERI2, SCN4A, YBX3, PER1, CA12, ENO4, LYRM2, HSPD1, TRMO, OTULINL, LYSMD4, SELENBP1, HMBOX1, DMPK, TEC, DDX31, BMF, DEXI, NPHP4, SFRP2, SEC62, COPS6, ZNF280B, NNAT,
CETP, DLX3, AKAP17A, SHLD2, IGSF10, OR6C74, NOMO3, MAPK4, RCBTB2, FSCN2, MYL5, GRM7, EBP, STK38, RUNDC3B, SMIM29, TC2N, E2F3, SLCO6A1, MARCHF9, LRRK2, ALKBH4, MGAT5, MAP4K1, CEP78,
PTPN4, PGAP2, BAG3, SNRPA, ENKD1, TNXB, ST6GAL1, TSC22D1, AEN, KIF1B, KXD1, TMPO, FNDC11, TUBG2, PCBP2, SEZ6L, CPT1A, TFAM, NPTN, SMARCD1, PBX4, TEX12, PPP1R3D, DLC1, HNRNPD,
SLIT3, MYBPC1, RREB1, YARS2, CSNK2A2, GRHPR, EMC2, MITD1, THOC3, LRRC38, DGCR8, SMIM10L2A, ACAP1, VAMP5, MMD, SLC35E1, DCXR, OPN3, TMEM52, ARPC4, MARCHF3, TEX264, LRP2, CHKB-CPT1B, SNX19,
ATP2C1, COMT, EN1, ASIC1, SNX30, ZEB1, PNP, WDR43, DNAJC27, IFT25, ANO4, FBXL17, TCEA3, RBM18, VGLL3, KAT6A, CCDC157, MRFAP1, ABCB6, ARHGEF15, NRN1, ZMYM5, VPS45, TSR3, PLEKHA2,
EIF2AK3, C2CD4C, CLGN, GPR83, IDH1, JUND, CIMAP1B, CNOT6L, GAL3ST1, MCM10, MALT1, TAF8, LCORL, ERBIN, ENO3, TRIM45, CR1L, FBXO34, TDRD9, ADAMTSL3, TSPYL2, SAMD11, CTBP1, GVQW3, DPY19L3,
CELA3B, MPHOSPH6, AHSA1, HOMER1, KIAA0513, APOLD1, LRMDA, BAG6, CMPK2, PPP1CC, TOLLIP, CNTNAP2, PRSS16, PAXIP1, ABCD3, TWF1, TMEM233, MTX1, PAN3, TDP1, SMOX, FGFR2, CDC34, CXXC5, NREP,
DNAJB8, TPM2, KLRC1, GTF3C3, SSPOP, TMEM65, TMEM68, COL1A2, NANOS1, ETFDH, WDR27, RASGEF1A, TOB2, HMX3, PDLIM5, HSDL1, PEPD, MT-ND3, NDST1, ARL3, RPGRIP1, MRPL11, GPBP1L1, COX6A2, EDNRB,
WSCD2, MT1F, WDR4, GEMIN4, NGEF, RIOK2, SPTBN4, PLIN1, CCN5, PTGER1, ANKRD20A8P, SLC47A1, GAMT, DBX2, CCDC42, FMC1, ISLR2, KIRREL3, SLC16A3, GPLD1, QPCTL, TNFRSF4, NT5DC4, FAM218A, PTP4A3,
IQGAP1, AMPD3, MDN1, FCSK, TOP1, GNB1L, APCDD1, PSD, ACAT2, NRG4, MDM2, TMEM97, GIT2, ARID5A, CCDC9, MTOR, ANKRD36C, CLCN4, CHCHD10, SMIM23, NCKAP1, PLEKHA4, NDUFC2-KCTD14, ELANE, KANSL2,
KHDC1, CDHR3, DMRTB1, PAPOLB, EIF5A2, PLEKHG3, SLC27A6, HELLS, PPP4R1, RAB28, STX11, REEP3, CHD1, SS18L1, ARMH4, HMSD, CKMT2, DRAXIN, GLB1, CDO1, TPSAB1, FBXL8, GK5, RTN3, MAN2A1,
PI4KB, EIF4EBP3, THAP4, CLSTN3, LUZP2, METAP1D, WDFY4, PTP4A1, SCN8A, MICALL2, KCTD20, NLRX1, BRI3BP, TWIST2, RABGGTA, SGO2, RIPK1, BAG1, OTOS, PLAAT5, PNPLA2, IGFBP3, TEKT5, COMMD8, PCOLCE,
NPPA, CAND2, UCP2, UBE2H, TMEM178B, RGS22, NECAP1, TFDP1, CRIP1, DHRS13, TGFBR1, PFKM, HECTD4, CREB3L2, DISP3, ZNF197, SETD2, NUSAP1, DNAH9, DESI2, SNX6, CYBRD1, SLC25A3, KCTD18, CTDP1,
HDAC10, VPS26A, WDR6, CYSRT1, NPDC1, HMGCL, RALBP1, PGPEP1L, LRRC75A, MIDN, UBAC1, SP1, HSPE1, PTTG1IP, BABAM1, PAK4, NCOA4, DNLZ, ST3GAL2, SETD4, LRRFIP2, OR9G1, CMTR1, LRSAM1, INS-IGF2,
TSPAN11, SECTM1, USP13, SLC26A5, TMX3, DEPDC5, IGSF8, DBF4, TTC4, BEST2, SPRYD4, NDEL1, SLC2A8, DAZAP2, RAB40C, FAM107B, SLC12A8, ST6GALNAC2, VSX1, TP53I13, ACTR5, C22orf39, CFAP299, ABHD12B, C14orf93,
RRP9, LRFN4, ADAMTS15, DRD1, UNC119, BTBD7, SETD1B, ASTN1, ASNS, FBRS, SLC39A4, THAP2, KRT222, MX1, GEM, FNBP4, ACTR6, CDK6, USP54, MAP1LC3A, PLEKHG5, ALDH3A1, MSH4, RASD2, ANO7,
TMEM278, GFUS, TMEM219, NDUFB1, ARMC2, LARP4B, LRRC7, SLC6A6, RAX, TRIP10, MRLN, EDN1, FBXO44, TTLL1, SYTL1, PSME4, MAP3K12, AMBP, HOXA9, TMEM245, CRYBG3, CCDC88C, DGKD, HMGCLL1, SPOUT1,
NDUFA7, MED24, MOB3C, UBE2E2, RASAL2, IAH1, METTL26, GTF2A1, LONRF1, C17orf100, MAP3K11, FAM228A, EIF2AK1, MFAP5, MMP21, TULP3, PFN4, INSYN1, KNSTRN, NEURL1, HOXA6, COL13A1, TAFA4, NKD1, CALY,
CUL2, CCNF, TBC1D2B, CYP2E1, SMARCA2, TIMM21, MRPS7, H2AZ2, MRPL2, SNRPN, STAT5A, SMG5, PCBD1, PSORS1C2, TMEM74B, STX1B, ZFR2, SFTPB, CORIN, DNAH11, MEIOSIN, ADRA1D, BPTF, ITIH4, P2RX5,
DICER1, ACKR5, CXCR4, GPR176, ATP6V1C2, CCDC57, PARD6B, ST8SIA6, SYDE1, G6PD, GNMT, TCF20, LRTOMT, PACC1, RNF220, NCDN, VPS51, ZSWIM2, GFI1, SNTB1, PCDH1, FHOD3, SULT2B1, COL6A1, TBL1XR1,
TMEM216, NDUFA3, EIF4G1, MMP23B, GUK1, GPR137C, ALDH5A1, TBC1D9, PRMT1, SAMD10, IFITM5, SLC22A14, OMA1, CD320, DUSP26, UVRAG, SLC27A4, JAG2, GRIFIN, CNN1, RPL23A, SFTA2, ZC3H7A, EIF4E1B, REXO1,
CYP11B1, VEGFB, MEIS1, GRIA4, SLC6A1, NOL4, GLYCTK, PFKP, HIF3A, ESRP1, GPT2, RNF167, STK32A, CELF1, ZNF18, MATN1, DPP9, INPP5A, GNPTG, OR4C3, C2orf68, ARHGEF18, TBC1D9B, CHD5, PLXND1,
SAP25, RHCG, CNTNAP3B, RRAGC, SLC25A52, AGPAT3, PPP1R2B, XRCC2, MBD2, ACTL6B, USPL1, MEPCE, ZC3H10, NFIC, TNFSF12, NFAT5, DNAAF3, SLC17A3, PPP4R4, SLC39A6, MYL6, LTAP1, TRPM4, JAK2, RNF180,
NARS2, SLC51A, ARL1, ZDHHC21, PPP2R2B, STK10, ZNF264, MRPS24, YTHDC2, NXF1, SLC41A1, RANBP1, HIBADH, FAM117B, ABHD14A-ACY1, MTG1, PGCKA1, KHNYN, ITGB2, IPPK, STMND1, ZNF648, ELMOD1, SNX22, GAB2,
NKX2-5, BRSK2, RTN2, AGTPBP1, PBRM1, PHF23, ZNF223, HAUS8, PTPN13, SLC22A17, TPST1, SAAL1, ATP13A1, PCLO, PARS2, VAV1, TRABD2B, DNAJC13, SOX21, TSPAN5, PDCD4, ADK, AURKA, ELOVL2, SNTG2,
COPS3, ANKRD2, FBXO48, OTUD7A, ATP6V0D1, ZDHHC5, RPLP2, LRRC36, MICAL2, PLA2G12A, SSTR5, SFXN3, PRKCQ, MED16, CKAP2L, SORBS1, SRCIN1, TASOR, MMS22L, SCNN1A, NRL, ZNF3, IRS1, IGHV1-58, ZNF470,
CD38, SRSF4, ABCA13, RPS6KC1, MYEF2, RALGPS2, SGTB, AMZ2, TRPT1, NCLN, PTRH1, CES2, DGCR2, LYSET, STEAP1, FNDC3A, COQ6, UMODL1, TNRC6B, PTPRD, KAZN, NPAS4, SWT1, FBXO33, PHF21B,
NRP2, MRM2, ITGAE, ZSWIM6, PPP1R13L, NISCH, EMC10, UBE2C, STRA6, RNMT, GATD1, TBX5, ZFYVE28, PLCB4, RAB7A, CERS1, PLPPR5, JAG1, GDAP1L1, MANEAL, ST6GALNAC6, CENPT, SPRED3, TRAJ50, MGAT1,
TRPM1, CDK4, CHMP4B, ELAPOR2, CALCR, ADCYAP1R1, INKA2, GINS3, TBC1D20, CCDC127, CELF6, KCTD6, RAP2B, MTERF4, HNRNPK, NFKBID, RHBDF1, ADCY7, GRIA2, CLEC4C, LIMCH1, ZNF277, TARDBP, MUTYH, SFT2D2,
GLE1, LPAR6, PHOSPHO1, ZBTB34, CHD3, COMMD7, TNNT3, KCNA2, RNASEH2C, TTLL13, MZT2B, CIAO3, ACAD11, REEP2, MED9, HMCN2, MROH7, OTP, SLC2A10, PROZ, MAP3K3, PTCH1, CITED2, FAM237B, PDPR,
SYNGR2, YIPF1, ZNF785, OIP5, CSRNP2, SEC22C, SPIRE1, XPNPEP1, FLT3, SKIDA1, M1AP, ZFHX2, C3, COX8C, RNPS1, USP29, ANKRD16, NALCN, NUF2, IL12B, PSG6, INPP1, OTX1, MED25, ZNF462,
KMT5C, CFAP251, ADAM17, CYFIP2, EP400P1, TXNDC16, GPR157, TGFB1, INHBA, RICTOR, TSLIG3B, PPP1R2C, HDGFL1, ZNF384, RSAD2, RPS5, SPSB4, POLH, TTLL6, DYSF, CSPG4, PRRT3, SPMAP2, IRF3, ZNF624,
INTU, ATP1B1, ANKH, OXCT2, INTS6, RETREG1, CCT5, CHCHD1, PRR4, FCHO1, GRB2, AMH, ARHGEF2, RSPO2, FNTA, VIPR2, NDUFS1, FGD6, IZUMO4, WDTC1, IER5, NPNT, ADAM10, ZNF410, EIF5A,
STAMBP, PKP4, ELN, SNX32, DOCK8, PI16, COXFA4, UQCRC1, GIGYF2, PRNP, UBQLN4, AKT2, KCMF1, ARHGAP17, HDAC2, LILRB1, FAM237A, DMAC2L, DPYSL4, PTCD1, MUC4, MMS19, TP53I11, ZNF490, PCSK2,
OAZ1, NHSL1, NCAPD3, CCDC18, CPAP, ZNF467, TXN2, ROM1, ABCF2, BLOC1S3, SNX29, ZFP3, NOTCH3, NEDD4, UBFD1, FAM168A, HSD17B3, SLC2A13, IMMT, SLC25A51, BLOC1S2, CORO7-PAM16, TUT4, KGD4, NABP2,
HNRNPL, SMG8, MAPKAPK5, CEP55, EIF4G3, CLIC5, RBMXL2, DLX5, CHDH, GDAP1, FBXO32, MEIG1, ZDHHC11B, ACY3, TPD52L1, APC, RNF141, GALT, ERBB3, HPSE, E2F5, VAMP2, MTRR, CAMK1, DIRAS1,
RRP1, HMGCS2, SLC1A4, CDC42EP1, RBM22, B3GNT7, PAAF1, PRKCB, LHFPL2, ACE, MEX3B, FAM120A, GNB5, IFITM10, TSPYL5, DHX58, TMEM62, COQ10A, SPINDOC, GMPR, ITPRIP, TIMM8A, CRAT, ENPP7, SLC30A5,
ANG, AGR2, LIMA1, C11orf87, ALKBH5, CERS3, CNTRL, FKBP8, NSMCE2, EMC9, GDAP2, VWA1, FBXO43, TMX2, GRSF1, DDX42, CSF2RA, TMEM132C, CD164, KRTAP10-1, AGAP3, MBD3, CFAP46, CDH3, NDUFA13,
HEATR5A, TMSB15B, PPP1R1A, PVR, CCNDBP1, CTIF, ASAP3, ECT2L, NCF4, WDR20, MNT, PRR35, PIPOX, GLS, ACSM1, RASA1, TLCD3A, ACACB, BROX, MARCHF10, CCDC40, FGF6, FSTL1, EDDM13, GTF3C2,
DZIP1L, MT-ATP8, PRDM12, PREX1, RPL22, ZC3H4, RAPGEF4, RASAL1, TMPRSS9, MUC2, ABHD12, REN, LAMA3, RBM4B, CEMP1, FXR2, CBL, ZC3H3, SPINT2, GRID1, TRIM8, FAM135A, HTR5A, ARHGAP42, ETV6,
SLC52A1, CTDSPL, SPTB, CARD19, RAD9A, ZFYVE1, CYTH3, AMZ1, RHBDD2, RPS20, GTF2A1L, SEPTIN1, SOX11, CACYBP, TMEM150C, ACSF3, CA11, MEF2B, CSRP2, POFUT1, EVL, DLX4, TRAPPC5, MTSS2, PPARG,
CCNE1, CCDC159, ZNF800, LAMB2, STK11IP, GDF11, SLC22A2, REV3L, ZNF141, GORASP1, BARX1, BCL11B, MSS51, ACAD8, ZBTB12, ACOT12, COLEC12, SRPX, CAPN15, ITGB8, POLRMT, IGHMBP2, FAH, DCAF12L2, ALDH7A1,
LMO4, MTO1, LYPD5, MGAT4B, HSD17B10, GNB2, DSTYK, ACAP3, TTC19, CILP2, HOXB2, NUMBL, SNPH, INO80, UCK2, SHOX, DEUP1, SAMD15, BANF1, FRMD8, FNDC3B, WDR38, PRELID1, MAP1S, XPO1,
FOXL3, FASN, NIPAL1, PI4KA, BZW2, SLC25A35, CACNA2D1, PHF11, HSPA4, CHRNE, SLC16A6, CPT1B, SYT17, TMEM51, ZNF274, INCA1, WEE1, ABHD18, UBE2J2, NEMP1, ABCC8, UHRF1, WAPL, LTBR, POLR1D,
NFATC2, RNF41, MCMBP, RPS10, VKORC1, NEDD4L, JAZF1, DCSTAMP, NPAS3, MOV10, STMN3, BRPF3, WDR73, USP20, OXLD1, METTL23, ADI1, GPR37, PXDNL, SMAD9, COG1, HID1, OR10H3, SIGIRR, NPRL2,
PIK3R5, STK40, MSMP, ADIPOR2, MAG, PLCXD1, CHAF1A, HAUS4, DENND1A, RDH10, TNFRSF12A, SPCS3, CDAN1, MFSD2A, SLC37A2, OTUD5, CENPQ, WDR83, SLC26A9, ADAMTS14, TWF2, CD151, CALHM2, CCKBR, SAFB,
RCN1, NAA40, OST4, TIMCC, DLGAP2, PARP6, GPC3, HOXC9, NDUFAF6, CBX8, PSMB8, NDUFS3, INO80C, CFAP221, SRGAP2B, CNTFR, CD8A, UGP2, SEMA4B, TMC4, PRDM16, RAB37, GRIK1, MTFMT, FAN1,
C6orf47, DVL3, VENTX, ECHDC2, SYT9, C8orf88, BRME1, OR1N2, MON2, PNPLA3, CCNB1, PRSS50, PTPN5, GYG2, CIMIP2B, N4BP2, TAMALIN, TATDN1, RIMKLA, CCDC61, KCNK10, LRRC45, TNFAIP8, FBL, FOXN3,
FBXO4, IL1R1, NKX2-1, SLC30A3, UTP4, EIF2B4, RNF145, SEH1L, FKBP10, VAMP4, TMEM132D, GABRA2, FSCN1, IFNLR1, RTRAF, LIAT1, MYOM1, AP5Z1, ME1, FAM20C, GLIS2, EBF1, PRKAG2, SHISAL2A, ATP2C2,
GDF7, ZNF697, SLC9A1, MARCHF1, TTC7A, FDFT1, PXK, CRISP2, TRAM2, YAE1, SPATA18, SKOR2, GYS1, SLC22A16, EPM2A, MFSD11, TM7SF2, BCL9, NUP210L, UNC119B, VPS13A, ITPKA, ID3, SULT1E1, PRKAB2,
SMAD1, FBXL19, PGF, SF3B2, TAGLN2, POP5, CLDND2, GOLGA1, RAB11FIP5, LUZP1, SLIRP, CRPPA, DGKA, GNLY, LRATD1, JOSD2, ARPC1B, OSBPL8, ATXN7L3, TRMT112, NOXA1, GNPTAB, PPM1N, KCNC3, LY6E,
PAIP2, FOXF1, BFSP2, SNRPD3, TUSC2, RBM19, NADK2, UQCRH, EIF3K, SNED1, MEX3D, VSIG10, CPPED1, VPS35, ATE1, CHD9, PPIC, LIN9, SLC18A3, CRY1, PDE6B, PTPN2, GNAQ, UBE2Q1, HNRNPLL,
MCM3AP, C1orf35, SRSF10, ADH5, ZNF354C, SERINC5, SLC20A1, SNX3, LSM5, CIBAR2, ZNF710, KLRD1, SNAP91, BCDIN3D, MYMK, GCAT, WDSUB1, KIF7, RGCC, SERP1, SLC4A1AP, MELTF, DNAH8, TECPR1, WWP1,
CNTROB, MARK4, FUT4, CNNM3, PINX1, KDM4D, POLB, H2AC4, CLSPN, LOXL2, FKSG49, TMUB1, CFAP210, CENPU, FSD1, RALGAPB, SERAC1, ZIC4, HYI, POPDC1, CRACR2A, CPED1, CHLSN, ZC3H15, TGFB1I1,
ZFP2, KCTD14, ABL2, UBE3C, SLC25A12, FOXN2, TTC28, TBCC, HLCS, MSH3, RESF1, LZTS3, GEMIN6, CDH6, DPY19L1, ZBTB42, HSD11B2, SLC24A1, DNTTIP1, BRD1, ATPAF1, RPL13, RASL11B, HCN2, TEKT4,
NPR3, C17orf113, ZNF638, PABPC1, SARAF, BET1L, FAM120C, MANBAL, CXCL14, LHX8, SNX8, NKAIN4, LETM1, RPS3, TMEM117, DKK3, WNT5A, MUC12, RCL1, SLITRK5, SLC1A5, PITX2, RPL3L, PAQR8, ATP1A1,
CPA3, SPON1, SDCCAG8, SNAI2, GULP1, KCNK9, NLRP12, NDRG4, POC1B, ZCCHC14, PITPNA, SYCE3, SORCS2, TLE6, UBE3D, HELZ2, SLC67A2, GLB1L2, CRELD2, NOM1, RABEP2, PCYOX1, ANO2, ZNF860, ABCC9,
PLCG2, ERCC2, KRTAP9-8, NFKBIE, MTCL3, TLX1, EPHB3, TMEM45B, RNASE9, RCAN1, CHPT1, ELP1, STON1, STK4, HSPA6, PTGS2, SGMS1, SNRPD2, WASF3, EP300, DCP1A, DENND4C, C19orf47, USP40, SFTPD,
CCDC148, NAA50, GSDME, B3GALNT1, C3orf70, ETS2, VAV3, DRC10, PON3, ATL2, AAGAB, NTRK3, QTRT1, DNAH2, MRPS31, ADAM9, ARF5, EEIG2, CHAT, PLXDC2, PECR, ZFTRAF1, MYO7A, CHID1, FYTTD1,
GTF2H5, DPYS, VAMP7, KANK3, SPATA1, KRAS, FAF2, SYNE4, ESR1, SP3, ZNF879, RGS6, COQ9, CDKN2C, PURA, EIF3H, DMTF1, GRM3, FAM89A, KCNMB4, PI4K2B, PENK, PRDM2, PCNT, L2HGDH,
LRRC71, KDM1B, ZNF526, STK17B, TTC12, MEF2A, ZMYND8, PADI2, THUMPD3, TCHP, DISP2, AK9, ARID4B, METTL24, MFNG, MYDGF, SIK3, CBX7, SLCO3A1, WBP2, LRRC4B, ZMYM2, SZT2, TP73, SUMO3,
PLCXD2, ZNF114, AGBL4, PAK5, CA9, NLGN3, DDA1, ATP8B1, WT1, ADAM33, NSMAF, AP1G1, CASKIN2, ISG20, FZD10, NHLRC3, C3orf52, DENND2C, TMC7, KRT10, SWAP70, HPGD, DEPDC1B, SNX5, PRKG2,
FPR1, C1QTNF2, CASD1, NOL3, BIRC2, ULBP1, ASCL5, ACTR8, PITX3, SIX5, NPY4R, GRK3, ARHGEF1, TCERG1, NBEAL1, MCF2L2, ENOX1, YY1, SLC49A3, OR6B2, ARF1, LTO1, CISD3, EZH2, USP38,
RHOBTB3, G3BP2, KATNIP, IGLV3-12, HACD4, AURKAIP1, R3HDML, SLC35B1, HIP1R, RASL11A, ZNF337, CALM2, P4HA1, ABTB3, POLR1B, NDFIP2, IMP4, HEBP2, CDIPT, DIXDC1, CRIM1, ITIH1, ZNF500, PANK3, PITPNM2,
IFT27, SEC31A, SCLY, ELOA, ZNF782, AKAP1, SLC35G3, ZIK1, NEURL2, CDC14A, PYGO2, USHBP1, PET117, STK32C, AKT3, PTDSS1, ITPR1, C2, CAAP1, GTF3C4, DYRK4, TGIF1, TF, PTCH2, MTMR7,
TALDO1, BCR, CDKN1B, DENND4B, FAM53C, L3HYPDH, P4HTM, OTUD7B, F7, NCOR1, PROM1, FABP3, NAPRT, TIMM13, CLASRP, DHRSX, ROBO3, C20orf204, KRT6A, SH3GLB2, CHMP6, WNT7A, KCTD2, GPD1L, ZNF507,
TRAPPC13, C18orf21, RFPL2, CDKL1, KCTD1, SLC24A5, CRIPT, SPMIP11, FZD6, FAM117A, MALRD1, PSEN2, DUSP23, EML2, PPP1R14C, CFAP119, GPD2, ZBTB14, GET4, NECTIN1, PCSK1N, SPATA22, URGCP-MRPS24, CCL3, STXBP4,
AP3S2, MAP3K10, PDHA2, ANKRD30B, LRATD2, DYNLRB2, ZNF319, ST18, BRICD5, MFN1, TUBA1B, RYBP, CLIP4, DDX4, ZNF667, R3HCC1, BPHL, ELAVL1, NCR3LG1, MMP24OS, GGN, F2R, ZIM2, JUP, TLCD5,
TIMM29, CIMAP2, BLTP3A, RNPEPL1, HPS3, ERGIC3, LRRC59, SERTAD3, DVL1, ADAMTS12, DTWD2, CACNB3, CXCL1, NAAA, ARL10, DCBLD2, KCNIP4, ZNF584, SPTLC2, DHX34, C11orf68, CIROZ, DRC3, TFEB, CYP2D6,
RABGEF1, ARL8B, SPOCD1, EMID1, INTS12, VANGL2, PMAIP1, CCDC178, KCTD17, TRAV38-2DV8, CORO1B, SNX25, NSMF, CCDC62, PNPLA8, STAT1, ZKSCAN2, TUBA1C, CHST15, PTGER4, NDUFA6, LRRC41, HSPE1-MOB4, CAMKK1, AQP3,
CABYR, DOK3, SESN1, NEURL3, LDHB, AMN, LHPP, GPR6, ANKRD50, IRF7, GP1BB, DMKN, PHOSPHO2, TSGA10, MRPS22, SACM1L, COL16A1, PNKP, SENP1, HUS1B, CLIP2, KCNAB2, TNNI1, PLEKHF2, SYBU,
RPL13A, RCSD1, TMEM256, FOXC1, SLTM, GPR158, HECTD3, INSYN2A, ERMP1, FAAP20, DAAM1, HASPIN, ABCC10, DNAJC30, RPS19BP1, UBE2E3, LBH, FZD7, PORCN, MATK, DUT, ASB13, STOML1, PES1, SIGLEC7,
CNRIP1, ZNF354B, CEP19, DUOX2, NOX5, TEX35, CADM3, IFNL4, FHIP1B, SLC12A7, GAREM2, SCAP, RGMB, FLI1, TMEM214, PACS2, SYNCRIP, PLK5, MB21D2, SYT3, FUCA2, GPCPD1, CRELD1, GABRB1, MAZ,
CGN, RBM44, GGT7, ATP13A2, HEY1, FBH1, TMCO6, NAPA, DAZAP1, PCM1, ARHGDIG, CTSD, RAB42, MRNIP, CCDC112, RFC2, BNIP3L, HAMP, ANKRD13B, ZFPL1, IHO1, CYB5A, POLG2, IMPG1, BIK,
MAMDC4, ANKRD18B, OAZ3, FOXP4, TSEN15, RDX, FHL2, ZNF581, FLYWCH1, CARNS1, GLTPD2, ZBTB17, GRWD1, TRIM50, ETV2, TLE3, DMAP1, RUFY4, RECQL4, IFI27L1, LRFN5, ITGA2B, DYRK3, PRKCD, CHSY1,
CHFR, COL9A2, CCN4, DAG1, ADCY8, NBPF15, COMMD10, RSPO4, ANKRD66, POMT1, RPS21, XPNPEP3, TCIRG1, VWA5B2, SYT5, DNAI3, ARNT, RNF150, PIDD1, P2RY6, CCL17, EYA4, MAP1B, PITHD1, ABL1,
ACLY, NUDT6, MSI2, D2HGDH, GEN1, SRGAP1, HRK, RPS19, MAEA, SLC9A7, HOXA13, TLL2, ZNF644, ZNF783, TRNP1, FANCC, COPRS, DUSP8, FXYD5, NKTR, SLC38A4, PAN2, ADNP, ZIC5, EDN3,
PERM1, CYP26B1, PSMG2, KLF4, BUD13, DUX4, CPT2, POGLUT2, ZNF773, GLUD1, MYZAP, SLC1A2, KCNK6, CBX1, DUSP28, PTPA, INSIG1, MMP14, CNN3, B4GALT4, DYM, TARS3, SEPTIN8, APPL2, HOOK3,
PINK1, GFM1, KLHL26, PDP1, PIK3CD, CSMD1, ATN1, RASAL3, RBM15B, PPBP, GADD45B, PSMA1, SPATA31H1, ZMYND12, ZNF395, PILRA, RAB15, DAPK3, NGFR, NIPAL2, ABCC4, NEURL1B, CCDC88B, RAB11B, DBI,
TMEM59L, CLN8, CAMSAP1, GFAP, ANAPC11, SUPV3L1, SLC35F1, MPND, SEPTIN10, GCSAML, TSLP, CIMAP1D, CD99, MCL1, KCNJ4, DOCK6, ZNF34, IARS1, NAPG, FRMPD4, FGF9, ZNF865, SACK1B, TRAPPC14, ANP32A,
CD68, MPHOSPH9, FARSA, CCDC146, ADAP1, METTL9, CEP126, GALNT4, PHRF1, CHSY3, ZFAND2A, EEF1AKMT4, MYO5A, PRPF40B, AP1M1, PHETA1, ST8SIA1, SLC12A5, GLRX5, JKAMP, NRG1, POLR2M, CYRIA, RGR, OGA,
AARD, SLC44A1, SCARA3, KLHL36, NSUN6, RBM5, PIK3R2, TIGD2, LEPROTL1, H2BC17, CMIP, RUFY1, CCNL2, GNAL, AP1S3, LNPEP, TNFRSF9, ONECUT1, CHTF8, IL27RA, PIGW, MKX, INSRR, SHQ1, PDE11A,
KCNS2, TARS2, PMEPA1, TIPIN, GALK1, IFT20, SEMA4F, IL20RA, CTNNB1, CENPN, MYPOP, TMEM237, NFX1, ARMC9, HIBCH, HK2, ACAD10, AP4E1, CLIC3, GATA6, DEK, TMEM98, CERK, AGMO, MTMR9,
EPB41L4A, TRAF6, TSEN54, SIPA1, AMN1, CEP76, GSN, MOV10L1, NPR2, FOXB2, SPG7, AMD1, SLC18A2, TESK1, MAML3, CHMP1A, SEC14L1, RANBP17, HK1, SLC4A3, CRABP1, RFFL, TTC23, MRPL33, CYTL1,
LDHAL6A, TMC5, FAM227A, MTF2, SLC25A11, VSTM2B, ADORA2B, CHMP4C, TSNARE1, SCO2, AHCY, ADGRL1, ST8SIA5, ZBTB7A, PLCG1, CMSS1, EPHX4, ANKHD1-EIF4EBP3, NPHP1, SAMD5, ZDHHC14, RIIAD1, LRRC72, BBOF1, NDUFC2,
DPYSL2, EMILIN1, VPS54, KMT2A, BDH1, CCK, ARHGEF33, ELOVL1, WIF1, ZNF333, ARSG, PTBP3, PDCD2L, ARL2-SNX15, FAM162A, NLN, SCYL1, ABCF3, GPAT3, DIPK1A, DOCK9, RNF139, NR1H2, UROC1, SLC25A40,
ZNF451, SGK1, SLC4A8, BCAM, EIF2A, MED26, ENC1, REX1BD, FFAR4, PTGFR, PDE1C, ARID3A, TAMM41, CCSAP, TMEM161B, PLCH2, CLUH, TMEM186, UTS2B, ALX4, MAF, PRKCE, ADPRM, SNX7, CHPF2,
GMDS, LONRF3, ZNF569, ZDHHC3, CHRAC1, VPS37A, NIPBL, FLII, SCN5A, FGFR4, HCCS, CFAP100, SMPD4, PSMC5, ADAT3, TMEM37, DMGDH, HS3ST6, COMMD3, NCAN, C2CD2, PLA2G7, TNKS2, CYC1, DYRK2,
CISH, TRIP12, BICDL1, RBM15, POR, ABCB8, CACNG5, ZNF580, SOX1, NAGS, GML, ARHGEF10L, PLEK2, RAB3A, BMP6, ATP5MG, C8orf76, HTRA1, NTMT1, ADORA1, GALNT6, EFNB3, ECEL1, PYCR1, ACBD7,
MSLNL, ELK3, PYROXD2, CBX2, ENTPD1, ILF3, ZNF527, RASSF1, CYP27B1, TTLL7, NLRP2, NET1, MFRP, PRKAR2B, KCNK5, BCKDK, PHPT1, ASB18, CSPP1, PRDM1, MTERF2, ABCA7, IL6R, IGLJ6, TGFBR3L,
UNC5CL, PDE6D, ELAVL3, GK, AUTS2, ALDH3B2, MAGI3, AGO3, TMEM221, HERC5, FBXO21, TBC1D19, GAS1, TADA2B, PSMD12, CYP2R1, DIDO1, CAPN2, FPGS, GATA4, ZNFX1, GSTO1, KLHDC9, ANKRD9, ITGA4,
LRRC9, TMEM200A, ABHD8, LAD1, SPTBN5, GOLM2, CACNG4, CREG2, IP6K1, DIP2C, ALDH18A1, WASHC4, PKP3, TMEM114, SRSF9, LUC7L, SCAMP1, NR2E3, ARHGAP35, METTL6, DTYMK, PTPRA, CGGBP1, PC, MFSD12,
RGL1, SCAI, SPMIP1, FAM110B, WWOX, PRKD3, RAP1B, PID1, PHAF1, ARHGEF37, DQX1, PRDM6, JAK3, UNC50, TOGARAM2, CAMLG, ARGLU1, TMEM17, GPR27, GNG13, DECR1, HOMER2, RSAD1, EPHA7, MADCAM1,
IFT38, PITX1, C2orf81, TTYH3, GPHN, CDK11A, RECQL5, CD164L2, UBE2E1, HSPB6, ZNF354A, RPH3A, MCFD2, MAP3K5, CAMK2G, SLC25A23, CDC42EP2, CRHR1, TXNDC12, TMEM151A, GLIS1, RARRES2, ADM5, EXT1, FSTL3,
NUDT16L1, PDE8A, SLC30A4, CDX1, PCMTD1, SYNE1, UBAC2, FAAP100, DEFB129, JADE2, SV2B, CCDC87, RC3H2, FBXL6, ARIH2, NMRK1, TOP1MT, EYA3, COL6A2, IFT81, NBN, DENND6A, RETREG3, RTEL1, CIDEA,
TPM3, MFSD2B, WDR54, TTI2, CHIT1, HAL, COX5A, CERS5, ARRB2, HNRNPAB, OCRL, CD27, GMNC, UQCC6, TLE5, PRR12, ARHGDIA, IGHG2, SH3BGR, SLC7A1, ASH1L, RNF11, KICS2, MSH6, PATZ1,
PLIN5, NSUN5, NT5C1B, CEP72, SHFL, TRIR, HEXB, GRM8, DOT1L, ANKEF1, KCNH7, QTGAL, MTAP, MVK, IFFO2, OXTR, FBXO11, NEGR1, PLOD2, TM2D2, NRBP1, AKAP9, PSMA4, TMEM175, SPATA2L,
RASGEF1C, ASPHD2, PDE6A, ECSIT, GALNTL5, SPOPL, CRTAP, WNT2, HOXA3, NAV1, CDC20B, ZNF875, TRPV2, SYNJ1, HJURP, SLC46A3, TACC1, TTYH2, NOVA2, CRACDL, STXBP5, ZSCAN32, UNKL, SLC35G4, KLK2,
GNAI2, KLHL2, TEPSIN, MTA3, FAM234A, PCYT2, MINDY4, STEAP2, PEAK1, GALNT11, PARP10, RGS2, PIAS2, SLC37A1, SKIL, RPS13, PSMC2, MAST2, GNL3, CTNNA2, CPN2, LMBR1, SRSF5, CHKA, SPAG4,
MRGPRX4, IRGM, CCDC107, PLEKHB1, WDFY3, FAR2, DHX35, SYNE2, FXN, ENDOD1, FOXP2, RPS6KB2, CFAP20DC, GABRB2, RAMP1, ZNF827, FBLN7, NEFM, WDR12, ANP32B, PLAG1, TRDMT1, YBX1, CORO2B, INTS13,
ACAP2, SEMA3G, SAXO2, SMARCD2, ARFGAP2, MIF, POU6F1, SLC35B2, ATXN7, PLCD1, FOSL2, TMEM132A, ADCK1, KLHL32, LYRM4, PITPNC1, PRRT4, SOD2, WNT10A, GNA13, CDHR2, NXPH2, MTHFS, KDM6A, TEX13C,
MTNR1B, ATP2A3, FRS3, TMEM223, ATF1, KCNN2, GALE, DNAH17, FCHSD2, PNMA8B, MARCHF11, SPATS2, SH3GLB1, EYA1, ZBTB32, RTKN2, SPI1, ARRDC3, ZNF544, STK31, POLR3F, PDSS2, ZC3H6, SCAMP5, COL9A3,
PRRT1B, EPHA1, RRAS, EEIG1, RER1, NQO1, CHST13, ABHD4, ADAM22, BRD4, BTD, NELFA, IGF2R, AFF4, PSRC1, ZNF273, ITGB3, REST, SHISAL1, POLE, WNT5B, PTPN6, USP1, SYCN, GLMN,
SGCE, FOXL2, ASF1B, FUZ, OXR1, FIGN, SHANK1, NUB1, CGREF1, SRP68, BICRA, MAN1C1, PARP16, SACK1D, ZBTB8B, PEX6, TSEN34, PRKAG3, AXL, IKBKG, HORMAD2, METTL25B, GASK1B, ECI1, PMS2,
CNOT8, CLCN2, ZNF385A, AGRN, HDDC2, ZNF768, MYH9, C18orf32, SIRT2, MBOAT2, SLC35D1, PPP4R2, TIE1, ERF, NPHP3, RAD21, RBP4, SLC5A7, ZFPM1, CD36, SPTLC1, CHCHD6, RNF146, KCNK2, ATG4D
